Organism: Rattus norvegicus
Source: Gene Ontology annotations
Aspect: biological process
Evidence codes: ISO sequence orthology

Genes annotated directly (1):
- Prkx (protein kinase cAMP-dependent X-linked catalytic subunit): involved in, ISO

Further genes annotated to more specific terms (17):
Lhx1 Wnt9b Pax2 Cited1 Fat4 Sall1 Lif Prom1 Wwtr1 Ctnnb1 Cd24 Yap1 Gdnf Gata3 Mmp9 Osr1 Pax8

GO term: regulation of epithelial cell differentiation involved in kidney development
Any process that modulates the frequency, rate or extent of epithelial cell differentiation involved in kidney development.
Identifier: GO:2000696
Parent terms: is a regulation of epithelial cell differentiation
Regulates: regulates epithelial cell differentiation involved in kidney development
Child terms with annotated genes: regulation of mesenchymal to epithelial transition involved in metanephros morphogenesis (8); regulation of nephron tubule epithelial cell differentiation (11); negative regulation of epithelial cell differentiation involved in kidney development (5)
